# miR-143

Organism: Homo sapiens
Source: miRecords validated targets

Validated targets (1):
- MAPK7 (mitogen-activated protein kinase 7): PMID 17504027
